GO term: polkadots
Species: Macaca mulatta
Database: Gene Ontology annotations
Description: A punctate, filamentous structure composed of Bcl10 that appears in the cytoplasm of T-cells shortly after T-cell receptor stimulation. Polkadots stands for Punctate Oligomeric Killing and Activating DOmains Transducing Signals.
Identifier: GO:0002096
Parent terms: is a protein-containing complex; part of cytoplasm
Aspect: cellular component
Evidence codes: IEA electronic annotation

Genes annotated directly (2):
- BCL10 (BCL10 immune signaling adaptor): part of, IEA
- MALT1 (MALT1 paracaspase): part of, IEA
